Chronic Skin Ulcer
Homo sapiens, Harmonizome dataset DisGeNET Gene-Disease Associations

Link: https://www.disgenet.org/browser/0/1/0/C0157738
Set type: disease
Association: gene-disease associations curated from genetic association studies
Measurement: genetic association by data aggregation from genome-wide association and other genetic association studies

Genes (9):
CCHCR1, CCRL2, CSF2, DCN, EIF2AK1, MMP2, PDGFA, PDGFRA, TNF
